Organism: Homo sapiens
Source: ChEA3 tissue library, hematopoietic
Content: genes co-expressed with the factor in samples of this tissue

Co-expressed genes (300):
SCARF2, HOXD4, PFN2, RIMS4, AC009336.19, UCHL1, DPYSL4, HOXC8, HOXC5, PRSS12, HOXD8, TBX2, EEF1A2, TBX3, SRRM3, SHC3, TUB, CNTFR, KIF1A, MAB21L1, CH17-140K24.5, TMEM59L, UNC5B, PHYHIPL, MARCHF11,
TUBB2B, ARHGEF25, PHF21B, INA, PHOX2A, STMN2, FAM163B, TH, MYCN, HOXD9, TLX2, TAGLN3, RGS5, HRH3, HAND2, PRPH, NRCAM, NEFL, FAIM2, HSPA12A, SLC18A3, TRIM67, HMX1, DDC, ELAVL4,
TFAP2B, SFRP1, MAB21L2, CPLX2, C1QL4, PDZD4, CHGA, OLFM2, FAM167A, NCS1, SCG2, L1CAM, NMNAT2, PLPPR5, TUBB3, CDK5R2, AC009014.3, SNAP91, SYNPO2, MAP2, CCND1, VIP, ANTXR1, MEX3A, HOXC4,
TMEM198, PCDHB6, FAM131C, NEFM, RBFOX2, GNAO1, ADAMTS19, NSG2, SYN2, DKK1, CHST8, GAP43, CLVS2, PCDHA8, FABP6, CACNG7, PCDHB4, TPBGL, NACAD, IGFBPL1, B4GALNT1, NKAIN1, TEAD1, ST8SIA2, VGF,
CELF3, ANK2, GRIA2, POPDC3, TWIST1, KIF5C, IGSF9B, SHISA3, PHOX2B, DQX1, LGR5, SCRT2, SNX7, MAP1B, IGFBP5, DDR2, CEND1, GREM1, CRABP2, PRRX2, EMILIN3, HOXD3, GPR50, RP11-178C3.8, DOK4,
ODAM, PRIMA1, ADAMTS9, C14orf132, RP11-415I12.2, RTL5, PLPPR4, RP11-746P2.3, SNAP25, INSM2, MXRA7, SLC6A15, GOLGA2P7, MTUS1, KIF21A, SLITRK6, CNTN2, CHRM2, CRMP1, PTN, MYO1B, PCDHA12, SCGN, GAL3ST3, TCEAL7,
PCDH18, XKR7, GRIN1, SLC26A10P, KCNC1, FNDC4, DPT, PCDHGC3, RIMBP2, DAB2IP, RP11-834C11.12, RGS4, FKBP10, KIF26B, CD276, B4GALNT4, SCG5, SCRT1, MARK1, LINGO1, UNC5C, C2CD4C, GPRIN1, DBN1, TBC1D16,
INSRR, ATP1A3, NKX6-1, KLHL13, ASCL1, IQCJ-SCHIP1, NES, PTMS, ELOVL4, CDH24, OTX2, EPB41L1, PCBP4, ADAM23, PDIA2, PCDHA11, CAMSAP2, CBLN1, TBX20, FEV, PDGFRB, PCOLCE, CHRNB2, MLLT11, EMILIN1,
EDNRA, CTXN1, RP11-656G20.1, FERMT2, DUSP9, CLMP, JPH4, ZNF536, SEZ6L2, ENAH, IRX2-DT, KCNJ8, SMARCA1, HCN2, DPYSL5, EML5, MACROH2A2, LPAR1, DGKI, LRRTM1, PCDHA2, TRIO, BDKRB2, ABCD2, ATOH8,
BCHE, EFNA2, LRRC4B, MMP2, SOX14, CBARP, THY1, NUAK1, SOX2, COL22A1, PALM3, RAI2, LAMB1, FAM222A, CCDC89, ALCAM, TMEM151B, KCNS3, PCDHAC2, RASL11B, HR, PDLIM4, LAMC1, RP11-5P18.10, RGMB,
PCGF2, DIP2C, KCNQ2, LURAP1L, CPE, TAFA5, ABCA3, RET, OR5AO1P, FSTL1, HOXC10, SERPINH1, TIMP2, HOXC13, ACTL6B, IL13RA2, APP, PCDHB10, CAMKV, GPC3, TCAF1, COL4A2, HOXC9, PRSS3, KCTD16,
FHOD3, BGN, NYAP1, CDC42BPB, EVA1A, TRAM1L1, SDC2, SYT4, KIAA0408, PCDHGC4, UNC5A, ISL1, PEG10, GABRA5, POU5F1, RAB3A, GPC1, GLIS2, TPM1, PTPRU, RNF112, VPS37D, DKK3, SEPTIN10, SLC39A14

Transcription factor: VAX2 (ventral anterior homeobox 2)
